NKM-1
Homo sapiens, Harmonizome dataset Sanger Dependency Map Cancer Cell Line Proteomics

Link: https://cellmodelpassports.sanger.ac.uk/passports/SIDM00576
Set type: cell line
Association: gene-cell line associations by differential expression of genes across cell lines
Measurement: protein expression by mass spectrometry

Higher abundance (100):
ABCB10 ACTR2 ANAPC5 AP1G1 AP3B1 APOLD1 ARL8A ARL8B ARPC2 ARPC3 ARRB2 ASS1 CA2 CAT CDC20 CDK12 CEPT1 CLP1 CLPTM1L CNRIP1 CTCF CTSG CYFIP1 DLGAP4 DNM3
ECHDC1 EIF2B1 EIF3L EIF4A1 EIF4A3 EML6 FLJ31662 GALK2 GMPR2 GSN HMGN4 HNRNPA1 HPCAL1 HSP90AA4P INSR LAMTOR3 LGALS9 LOC101927523 LOC102723922 LOC105375028 LYN LYZ MAPK14 MAPKAPK5 MARS2
METTL1 MYLK NUSAP1 PELO PER1 PFKL PGM2 PLS1 POLR1G PRMT1 PRPF8 PSMD12 PSMG1 PYCARD RAB35 RABGGTA RAC3 RASGRP2 RMND1 RNH1 RPL13A RPL15 RPL28 RPL3 RPL35A
RPL37A RPL4 RPL6 RPL7 RPL7A RPS15 RPS15A RPS16 RPS3 RPS9 SACM1L SIX1 SLC39A6 SRCIN1 TAF8 TEX10 TEX2 TWF2 VARS1 VAV1 VKORC1L1 VPS29 XPNPEP1 XRCC5 YTHDC2

Lower abundance (98):
SF3B4, RRP15, TADA2B, TACC3, RPS10P5, TWF1, SPEN, DBN1, SRSF9, HNRNPA2B1, ICAM2, WRNIP1, MRPL30, DSTN, FADD, SLC25A46, NUP88, RACGAP1, MPHOSPH8, BNIP1, MEF2B, ARL6IP1, SNW1, C11orf98, ITPK1,
ZFAND5, REXO4, MRPS12, RALA, TMEM201, VPS72, PGRMC2, SNRPA, NDUFS5, RFK, FLOT1, NDUFC2, UBXN4, SLC25A35, ABCC1, PGRMC1, RNA5SP422, KRT75, ABI2, LMAN2L, MTCH1, PDCD2L, ZNF148, MRPL46, ENGASE,
ZNF638, SMAP1, MYL6B, SRSF2, RBM4B, FAM117B, UPF3B, LYRM4, CHAF1A, ARK2N, RPLP1, PLAG1, VAPB, GADD45GIP1, SSBP1, NUP153, SAFB, CHCHD3, ZNF346, SOD1, HNRNPA0, NSMCE1, AURKAIP1, NFIC, AKAP8L,
ZNF318, SLC39A10, HAS1, SFSWAP, ISOC2, NDUFB2, EMC10, TIMM10, TFG, FNDC3B, SPTY2D1, SON, GOLGA5, NSMCE2, RBM14, SLC6A3, ZNF787, CRYL1, DYNC2H1, SPTAN1, CALU, SRSF10, PBK
